BUFOGENIN
Homo sapiens, DGIdb

Targets (4):
- SMAD3 (SMAD family member 3): DTC
- AR (androgen receptor): DTC
- NFE2L2 (NFE2 like bZIP transcription factor 2): DTC
- GMNN (geminin DNA replication inhibitor): DTC
